# autosomal recessive osteopetrosis 5

Organism: Caenorhabditis elegans
Source: Alliance of Genome Resources disease annotations
Evidence codes: IEA electronic annotation

An osteopetrosis characterized by autosomal recessive inheritance that has material basis in mutation in the OSTM1 gene on chromosome 6q21.

Associated genes (1):
- cup-15 (Coelomocyte uptake defective protein 15): implicated via orthology, IEA based on OSTM1 (Hsa), Ostm1 (Mmu)

Identifier: DOID:0110939
Synonyms: infantile malignant osteopetrosis 3; OPTB5; OSTM1-RELATED CONDITION
Parent terms: is a autosomal recessive disease; is a osteopetrosis
